Organism: Homo sapiens
Source: miEAA, NPInter mature

microRNAs (2):
- hsa-miR-3127-5p
- hsa-miR-764

microRNA set: SLC22A1
